# BTK (Bruton tyrosine kinase)

Organism: Homo sapiens
Source: KEA3, prePPI library
Content: binding partners predicted by PrePPI

Interacting proteins (1123):
CBX4, CD44, BMP7, PLP1, FPR1, BCL2L13, DOCK5, FER, ITGA5, MLLT1, FMNL3, BAIAP2, LMCD1, ARRB1, GIMAP5, PDGFRA, WNT3A, DAAM1, STK17A, HTR1E, KITLG, VCAM1, CDK6, CASP3, MTOR,
PIP5K1C, SYP, MAP3K3, CD6, PAK4, TNFRSF14, CNTF, GPAT4, ESR1, ETS1, RAB3A, PTAFR, TP53, RIPK3, NRAS, DEDD2, ACVRL1, IGF1, PLCE1, CLK4, EPHB4, PKMYT1, TIAM1, CDKL1, IKZF3,
CAMK1, DGKD, PPP2R1A, PDCD6, MPEG1, EP300, IL22, NUAK2, PTPRC, ARHGAP10, REL, AGT, SH2D5, SPN, PRKCB, PLAU, CCND2, DAPP1, SPRY2, CIT, LEF1, HES7, FGF10, CD86, MAP3K5,
AATF, FCRLA, P2RX4, AFG3L2, CHEK2, PHLDA3, INSRR, TNFRSF25, PKN3, KIT, BARX2, PIK3AP1, CUL1, TNIP2, MAPKAPK2, CDK5, PRKG2, CEBPA, GUCY2D, ADNP, EPAS1, PRKACA, CASP10, VRK2, PTGS2,
ERBB2, PRKCE, VARS1, IL21, CDK20, TLR2, STAC3, ADCY7, EWSR1, BTRC, MAPKAPK3, EEF1D, PAK2, STAC2, CDK2, SPI1, EEF2K, PIM2, RUSC2, PRKAR1A, RAC1, CD38, TIRAP, BID, BMP4,
SORBS3, TRAT1, IRF8, ADIPOQ, CD3E, MLKL, GAB2, TAOK2, AKT3, TERF1, AVPR1A, AURKA, NLRP1, ITGB3, PRKCI, PLEKHF1, EDN2, MATK, ABL2, GRK3, JUND, IL2, PRKCH, RCAN2, DAXX,
ACTN1, ACTA1, MERTK, PREX1, FOXO1, CMTM3, MAP3K9, YWHAB, RNF31, DBNL, FGD4, VAV3, TOR1AIP1, TUBB4B, INS, VEGFB, DDX3X, CXCL8, MAP4K5, EDN1, RPS3, MYH9, GPNMB, CFLAR, NLK,
SHC1, FLT1, SIRT1, EPHB2, TRADD, NPM1, DOCK2, SPRY1, CLK1, SH3TC1, SIN3A, RCAN3, YWHAQ, PIK3R1, GZMM, MYLK3, TNFRSF1A, HOXB13, PLEKHO2, MEF2C, DYRK1A, FKBP1A, CD63, BARD1, NEK3,
KLF4, EPHA8, MTCH1, LHX6, JAK2, SRC, NCF1, SNCA, AP3B1, GPRC6A, CLK2, MKNK1, TUBA4A, FGD3, DCLK1, MAP4K2, FOXC1, WASL, ASPH, MAP3K1, KSR1, EVI2B, ACTB, DNM2, NEK6,
RPS3A, MAP3K12, TANK, FLNA, NEBL, KAT2B, RPS6KA1, MAST2, DAB2, BCL2L11, ECSIT, BAG3, LGALS9, CIDEB, ERRFI1, PPP3CA, ABI3, CSNK2A3, SPATA13, APBB1IP, JAK3, SART1, KISS1R, TOP2A, KSR2,
ATP5F1B, SYK, SQSTM1, PGR, PKN1, TEC, TNFRSF11A, CD300LF, NMUR1, TYK2, RASA1, MIA2, CDK4, PPP3CB, IGHM, DOCK8, IRS1, PLK1, ADA, NGEF, RAC2, PDGFD, TNFRSF10A, CRADD, SMAD4,
CELSR1, IL12A, SH3GLB1, BCAR1, STK24, PPM1G, PIP4K2B, RASA3, ACTC1, CD2AP, GHRHR, TICAM1, PYCARD, HCK, EPHA1, CDKN1A, SMNDC1, UBD, CD40, CLK3, BIRC3, HES1, ANG, PAK1, PTPN11,
PRKCA, IL12RB2, NMUR2, PDPK1, MAP3K10, IL6R, DOCK4, HHEX, ARHGAP42, IL6, NEK10, SH3RF1, CARD19, TGM2, PML, GAK, NGF, STK25, NOD1, CBL, NET1, GSK3B, TWF1, PDE3A, STXBP1,
VAV2, FUT8, BCL11A, RUNX3, PTPN6, DDR2, ANKK1, LCK, ADORA2A, C1QBP, IFNAR2, IL7R, CUL3, PSMD4, CRTAM, NPHP1, PTH1R, ZAP70, ARHGEF6, CUL5, MAP3K8, TSSK6, DOCK1, DOK3, NOTCH1,
OSM, KDR, BIRC2, SH3GLB2, CDK9, EPHA4, AKT2, PLK4, TP63, P2RY6, MMP2, GRK2, SRPK1, CCND3, MYLK4, SPRED2, AKT1, SFN, TFCP2L1, TMEM101, RPS6KA2, OBSCN, NF2, SMAD3, IFI16,
PRKACG, DOCK3, PLA2G4B, PRLR, ARHGAP25, SNAI2, BRCA2, CSNK1G1, EPHA2, TGFB1, MAST3, RYK, AHI1, RPS6KB2, TUBB, PELI1, IRAK1, ADRB2, IL33R, MESD, CDK11A, MSH6, EPHA10, NEK9, RET,
GALNT1, PLEKHO1, FLI1, PRKCG, ABI1, UBC, TLR4, STAT1, PRKD1, SPACA3, FASLG, FAS, MCTP1, HCLS1, STAC, STK10, SOS1, NODAL, FGFR1, BMX, TRAF3IP3, NEK2, PRKX, STK3, SELE,
KDM6B, STAT5B, IL10, KALRN, KCNE1, ABI2, CORO1C, NDUFS1, RIMBP3, PRKG1, DFFA, ARHGAP4, ATM, PTK2, ITGB3BP, GNAQ, PTCH1, CAMK2B, SPRED3, HIPK2, PXK, LATS1, ACVR2A, PHETA1, BCLAF1,
TPST2, MBD4, CMA1, REC8, HACD3, TNFRSF19, TBK1, GNG2, MITF, STK31, YWHAZ, CCK, CAMKK1, CLN5, PTEN, RASGRF2, SAMSN1, PIK3CB, TBX3, ARHGEF9, MYC, BLK, GZMA, CEBPB, TRIB3,
DIABLO, EPHB1, CD2, LALBA, IRAK2, IL12RB1, PCNA, CDC7, CDK12, TRAF3IP2, EOMES, NCF4, NTRK1, SPHK1, P2RX3, ILK, PPP2CA, KLHL6, PRKDC, FN1, BRAF, MAP3K20, KLRK1, CTSG, TRAF6,
STAT3, EEF1A2, EPHA3, STRADA, MBP, NR4A3, UNC13B, FCMR, UBE2V1, ARHGEF17, HMGB2, RND1, TFG, CRH, ARHGEF12, CSNK2A1, LAT2, PBK, UHMK1, ARHGAP26, GNB1, NCK2, CYTH4, MAP3K21, PLS3,
ERN1, BCL3, F2, LRRK2, CAMKK2, CAMK1D, LMTK1, SENP1, PTGDR2, STAP1, TUBA1A, FNBP1, DRD1, EGF, SECTM1, PPARG, IBTK, SUMO1, TLR10, ITGB2, ARHGEF4, SMAD2, IFNAR1, TCF21, PPP3CC,
FZD5, MINK1, ECT2, CSK, CDKN2A, MAN2B1, ARHGEF7, CDKN1B, EIF2AK3, HPX, CRK, LY86, BCR, CAD, PTK2B, STX11, FCHSD1, IHH, EPHB3, TPST1, YWHAH, KLK5, PIK3R3, TNF, FGR,
FOXF1, ARAF, PEBP1, MCF2L, CTTN, RAF1, TGFBR2, GRK5, CD28, GSK3A, PSEN2, RGS1, TIFA, PRKAA1, LGI4, CHUK, LGALS1, CASR, MAP2K6, DAP, MAP2K7, UNC13D, TBX5, CSNK1A1L, ACTN4,
MED28, SOX10, TNK2, SHH, CDH13, CARD14, CDK1, TNFRSF10B, MAPK8IP1, SH3RF3, PRP4K, ITSN1, CSF2RB, GAPDH, FES, TIAL1, NCK1, AIFM1, FYB1, MAPKAPK5, MAPK3, MAEA, NTRK3, FRK, ULK1,
IRF3, NUB1, IRX5, PLK2, CD226, RGN, HRAS, EXOC4, LY96, IKBKG, TRAF2, JUN, TXK, TNFSF8, SOCS3, MOS, IRAK3, PRKCZ, LOX, RECK, BAX, ARHGAP9, LRRK1, PSKH1, ARHGDIB,
P2RX2, SBK1, FCHSD2, NFKBID, TGFBR1, SGK1, RYR2, GMFG, TLR7, GZMB, ITSN2, PDGFRB, TCF15, EPB42, PIAS1, RIN2, MAVS, JAK1, DAPK1, MAP2K3, ARRB2, HDAC1, MET, RELA, IL31RA,
BMP2K, VRK3, PLCG1, WAS, TRIM15, EPO, GRK1, CD80, MAP4K3, HTRA2, ARHGEF16, RASGRF1, TRAF3, FAF1, PIP4K2C, EGFR, MESP1, MYLIP, ITK, ARHGEF11, NLRC3, DAPK2, HIPK1, LEFTY2, PRKD3,
CUL4A, BCL2, OSR1, FGF7, CDKN1C, TEK, HRNR, SLA, BECN1, IKZF1, INPPL1, TXNRD1, TRIM28, CAMK1G, TASL, CDC42BPB, ABL1, TESK2, LYN, TP53BP2, BHLHA15, RBL1, RHOH, CSNK2A2, EPS8L2,
PTK6, KLK6, FLT4, SH3BP5, SH3KBP1, SSTR3, PTPRO, EPB41L5, NCOR1, F10, RIPK2, IKBKB, AGTR1, KLF1, CDK17, VASP, BTK, NLRP12, TLR3, SH2D1A, CCNB1, PKDCC, APP, SFPQ, MNMIP1,
CSF1R, CCM2, AXIN1, IRS2, GAB3, STK26, HAND1, MAPK1, TEX14, MPP7, ULK4, EZR, TRAF5, YWHAG, OTOR, NEDD4, PTGER4, PLEK, IL11, MEST, EVI2A, PIK3R2, ESR2, EEF1A1, GHR,
LATS2, RPS6KB1, CD19, LAIR1, FGFR3, P2RY12, MYLK2, SPTAN1, GAB1, TNFSF11, CD5, IL6ST, APH1A, MAPK8, CARD9, TBXT, ALK, CAMK2D, TAOK3, ARHGAP30, PAK3, TLR9, EPHA7, WEE1, FOXA1,
MIF, C1QC, EREG, TIMP1, STAT5A, PSEN1, CDC42BPA, CNTN2, MAP3K7, BMPR2, LIMK1, WASF2, NCAM1, PPM1A, P2RX5, DLD, PRKCD, MKNK2, FOXO3, RCSD1, NOD2, MARK2, FLT3, CSNK1E, PINK1,
SFRP2, IGSF6, SH2D3C, TRIM13, BMPR1B, FASTK, STK17B, MAPK9, LILRB1, HADHA, VDR, SMAD1, LIF, G6PD, CD36, IGF1R, BLNK, MAPK14, ARHGEF38, SCLT1, MCF2, CARD8, CD37, MAP3K14, CSF2,
PDGFA, ARHGEF3, MLH1, STK38, GATA2, CRKL, BUB1B, ZDHHC15, SH3PXD2B, RAD23B, RPS6KA4, PPP1R13B, RUSC1, PLEKHG2, NUDT4, SOCS1, ZEB2, ARHGEF18, MAPK8IP2, IL1B, TM2D1, SOX8, RASGRP3, MUSK, DRAM2,
CSNK1A1, PLEKHA2, HDAC9, GJA1, EPHA5, TLX2, NFKBIA, PTCH2, ERBB4, PSTPIP1, HOMER1, L1CAM, RPS6KA3, CXCR4, LHCGR, FGFR4, CD4, LAT, SGK3, OVOL1, THBS4, SHISA5, PAK5, FCER1A, DPF2,
G3BP2, BCL10, DOK1, NGFR, MYD88, TIE1, CASP8AP2, GP6, ACVR1B, IRAK4, FGFR2, PTPN22, PRDX1, CARD11, AMH, TNK1, NCSTN, MUL1, TNIK, PIP4K2A, HTR2B, ACVR1C, EIF2AK2, ACVR1, ATP5F1A,
P2RX1, CDH5, GNA12, TLR6, GRK4, MAP3K11, ERBB3, AR, SPTA1, KLK7, MESP2, NLRP3, IKBKE, RHOA, SOS2, ERN2, CAV1, INSR, KRT5, NTN4, ACVR2B, GRAP2, ABR, STK4, DCLK2,
CNTNAP2, CUL2, ULK2, PIP5K1B, RFTN1, IFNG, ARHGEF2, VTN, STUB1, ALMS1, RCAN1, IL2RG, HIPK3, TREML1, NCF2, RIPK1, BAD, MAP2K1, SH2B2, PPP1R18, CDK8, ROR1, GRK6, CBX1, HSPA5,
PLG, RB1, RHOC, NRCAM, VSX1, DIPK1A, PF4, WLS, VAV1, SLAMF7, PRKD2, PICK1, BAG1, MAL, GRAPL, TLR8, NFKB1, KHDRBS1, DEDD, PTK7, SRMS, SHE, IL20, SH3BP2, SKAP1,
BMPR1A, NCKIPSD, YES1, RBCK1, SNIP1, ARID3A, CASP8, ROCK1, MAPK11, GNAI2, TRIO, B2M, HDAC4, MYLK, NTRK2, GDF11, AKAP13, PIP5K1A, MAP2K2, TNFSF14, TAB2, GRB2, AXL, HDAC6, LITAF,
SPINK5, RELN, VSIR, HTT, CNKSR3, EPHA6, CTNNB1, HSP90AB1, BRCA1, FGD1, CNR2, GRAP, ARHGAP15, SASH3, SLC44A2, ARHGAP17, MRPS22, DYRK2, PHKG2, NUP133, LYZ, ITGA4, DAPK3, VEGFA, TIAM2,
EXT1, CBLB, TAF1, PRKACB, MAP4K4, ROR2, INPP5D, PLCG2, PIK3CD, HERPUD1, MCTP2, MIER1, POMK, PIK3CG, GPR65, CD81, GRM1, CASP2, IL5, EFS, CACNA1A, MAPK13, VRK1, KCNIP2, ROS1,
TWSG1, LCP2, CD27, FCER1G, LMTK3, FARP2, STX7, TNFAIP3, TNFSF10, DLG2, PLEKHG5, ELP1, TRAF1, MAP1B, SF3B2, TAP2, MAGED1, VCP, CD8A, PDGFB, KRAS, APH1B, NEK11, FYN, YWHAE,
HSP90AA1, STYK1, HOXA5, TBX6, CASP1, WT1, FGD2, LIMK2, IL22RA2, CD74, DLL3, APC, HNF1A, ITCH, C5AR1, DBN1, MAP4K1, DAP3, SLA2, GTF2I, PRKCQ, SGSM3, STK11
